# Lowe oculocerebrorenal syndrome

Organism: Homo sapiens
Source: Enrichr library Rare Diseases AutoRIF ARCHS4 Predictions
Set type: genes associated with a disease
Resource: https://amp.pharm.mssm.edu/geneshot/

Genes (200):
COPG1, CERS2, RXRA, ARF3, FAM120A, LASP1, ATXN2L, LAMP1, UPF1, AP3D1, ZDHHC7, SEPTIN9, ADIPOR2, PPP1R9B, CIC, ACTR2, DNM2, EHBP1L1, VPS37C, PRKCSH, BLTP2, IL13RA1, WDTC1, TRIP12, DHX38,
OGFR, ILRUN, ANO6, ANAPC2, GRINA, BAG6, SLC4A2, ANKRD52, GAK, TPD52L2, NACC1, VASP, PCNX3, RAB5C, ZNF710, NOMO2, FBRS, GANAB, LRP10, PDXK, GNS, CLCN7, U2AF2, PRKCD, PPP1R12C,
MAPKAPK2, CTNNA1, CAPN1, SURF4, PLEKHO2, CTSA, GAA, MAN2B1, ABCD1, PKM, CENPB, ARHGAP35, PLXNB2, RAB35, STK40, PHRF1, MYO9B, SRXN1, HDLBP, PACSIN2, ZSWIM8, CMTR1, TLN1, KLF16, FLII,
FURIN, NFE2L1, KDM5C, APLP2, INF2, TTYH3, MGAT4B, TBC1D9B, SDF4, SBF1, NOMO1, ERF, CCAR2, IGF2R, OGDH, CLTC, SBNO2, PPP6R1, NUCB1, HNRNPUL1, DNAJC5, GRN, MARK2, USF2, WDR1,
HNRNPUL2-BSCL2, NDST1, TRIM25, RAD23B, TMBIM1, GNB1, PSAP, CANT1, SEC16A, GPR107, MYH9, GBF1, SLC39A7, LRRC59, MINK1, SH3BP5L, SREBF2, CLPTM1, WDR81, TRAPPC10, PRKACA, ACIN1, CHPF2, PTPN23, ATXN7L3,
MAFG, AP1B1, B4GALT5, APH1A, AP2B1, ELF4, ARHGEF11, SCAF1, CARM1, ANXA11, ZDHHC5, PRPF8, TGOLN2, MGAT1, TM9SF4, SMG5, ARAP1, CYFIP1, ZFP91, SEC61A1, ATRN, RAPGEF1, TFE3, PPP3R1, PNPLA6,
INTS1, NCOR2, PLEKHM2, GNAI2, GATAD2A, UBE2Z, SUPT6H, TATDN2, PBX2, TPCN1, STRN4, KHNYN, ACTN4, SIRPA, PRRC2A, CORO1B, FAM168B, TAOK2, PTPA, HTT, USP19, MOGS, EIF4G1, CTSZ, CTSD,
RAB5B, DVL3, NIBAN2, NOP9, CAPZB, AKT1, ZNF865, RPS6KA4, SZRD1, CDC42BPB, P4HB, PICALM, ISY1-RAB43, TMEM63B, INPPL1, ZNF592, CAPNS1, MTPN, UNC93B1, TMEM127, GNB2, TNIP1, ARHGEF2, CHMP4B, PXN
